Organism: Escherichia coli K-12
Source: Gene Ontology annotations
Aspect: biological process
Evidence codes: IEA electronic annotation

Genes annotated directly (1):
- nadK (NAD kinase): involved in, IEA

Further genes annotated to more specific terms (11):
nadR, nadD, nadC, nudC, feaB, pncB, xapA, nadE, nadB, nadA, phnN

GO term: NAD+ metabolic process
The chemical reactions and pathways involving nicotinamide adenine dinucleotide (NAD+), a coenzyme that interconverts with its reduced form, NADH, in many redox and catabolic reactions.
Identifier: GO:0019674
Synonyms: NAD (oxidized) metabolic process; NAD (oxidized) metabolism; NAD metabolic process; NAD metabolism; nicotinamide adenine dinucleotide metabolic process; nicotinamide adenine dinucleotide metabolism
Parent terms: is a purine nucleotide metabolic process; is a nicotinamide nucleotide metabolic process
Child terms with annotated genes: NADP+ biosynthetic process (1); NAD+ biosynthetic process (10); NAD+ catabolic process (1)
